Relations of Homo sapiens ENTPD6 in curated interaction databases, through Pathway Commons

ENTPD6 interacts with ACTA2 (BioGRID) [PMID 33961781]; ACTN3 (BioGRID) [PMID 33961781]; APOM (BioGRID) [PMID 33961781]; ASIC4 (BioGRID) [PMID 33961781]; ATP2A3 (BioGRID) [PMID 33961781]; ATXN1 (IntAct/BioGRID/HPRD) [PMID 16713569]; BRICD5 (BioGRID) [PMID 33961781]; BTNL2 (BioGRID) [PMID 33961781]; CANT1 (BioGRID) [PMID 26186194]; CANX (IntAct/BioGRID) [PMID 29568061, 35271311]; CBLN4 (BioGRID) [PMID 33961781]; CD1A (BioGRID) [PMID 33961781]; CD1B (BioGRID) [PMID 33961781]; CHRNA4 (BioGRID) [PMID 33961781]; CHRNB2 (BioGRID) [PMID 33961781]; EFNA2 (BioGRID) [PMID 33961781]; GAA (BioGRID) [PMID 33961781]; GGT7 (IntAct/BioGRID) [PMID 28514442, 33961781]; GPN3 (BioGRID) [PMID 33961781]; GSK3B (IntAct/BioGRID) [PMID 21900206]; HLA-DRA (BioGRID) [PMID 33961781]; HLA-G (BioGRID) [PMID 33961781]; HTR3C (BioGRID) [PMID 26186194]; LY86 (BioGRID) [PMID 33961781]; NAAA (BioGRID) [PMID 26186194, 33961781].
ENTPD6 interacts with NCEH1 (BioGRID) [PMID 33961781]; NPSR1 (IntAct/BioGRID) [PMID 28298427]; PDGFRA (BioGRID) [PMID 33961781]; PLD4 (BioGRID) [PMID 35007762]; PLD6 (BioGRID) [PMID 35007762]; PON2 (IntAct/BioGRID) [PMID 26186194, 28514442, 33961781]; PRG2 (BioGRID) [PMID 33961781]; PTCH1 (BioGRID) [PMID 33961781]; RAB5A (IntAct/BioGRID) [PMID 26496610]; RACGAP1 (IntAct/BioGRID) [PMID 26496610]; SCGB2A2 (BioGRID) [PMID 33961781]; SDF2L1 (BioGRID) [PMID 33961781]; SFTPC (BioGRID) [PMID 33961781]; SIAE (BioGRID) [PMID 26186194]; SPCS3 (BioGRID) [PMID 33961781]; SUSD4 (BioGRID) [PMID 26186194]; TGOLN2 (BioGRID) [PMID 35696571]; TMEM106A (BioGRID) [PMID 33961781]; TMEM25 (BioGRID) [PMID 26186194]; TOR1AIP2 (BioGRID) [PMID 33961781]; TRIM67 (BioGRID) [PMID 36215168].